Organism: Homo sapiens
Source: Harmonizome dataset GO Biological Process Annotations
Set type: biological process
Association: gene-biological process associations from curated gene annotations
Measurement: association by literature curation

Genes (42):
PPP3R1, TLR2, GREM1, TLR7, LACRT, TLR4, PIK3R1, TLR9, TLR3, RIGI, FLNA, NLRP12, SLC9A1, STING1, CHERP, PPP3CB, MAVS, RBCK1, IL23A, TNF, IL12B, CCL19, PTGS2, PPP3CA, HDAC3,
IL1B, SPHK1, SMAD3, PIK3R2, TRIP6, RHOA, EDA, CSF3, DMAP1, IL18R1, TNFSF14, TRIM28, IL18, CDH1, CD27, EDAR, AKAP6

Set: positive regulation of transcription factor import into nucleus
Any process that activates or increases the frequency, rate or extent of the movement of a transcription factor from the cytoplasm to the nucleus. (Gene Ontology, GO_0042993)
Link: http://amigo.geneontology.org/amigo/term/GO:0042993
